Organism: Mus musculus
Source: MSigDB 2026.2.Mm, BioCarta pathways

Members (6):
- Hmgcs1 (3-hydroxy-3-methylglutaryl-Coenzyme A synthase 1)
- Ldlr (low density lipoprotein receptor)
- Mbtps1 (membrane-bound transcription factor peptidase, site 1)
- Scap (SREBF chaperone)
- Srebf1 (sterol regulatory element binding transcription factor 1)
- Srebf2 (sterol regulatory element binding factor 2)

Set: BIOCARTA_S1P_PATHWAY
SREBP control of lipid synthesis
